Set: cd44s
Species: Homo sapiens
Database: Harmonizome dataset GeneRIF Biological Term Annotations
Set type: biological term
Association: gene-biological term associations from literature-supported statements describing functions of genes
Measurement: association by literature curation

Genes (7):
BSG CD44 MKI67 MMP9 SPP1 STAT3 TGFB1
